# negative regulation of amyloid-beta formation (GO:1902430)

Organism: Homo sapiens
Source: miEAA, GO Annotations mature

microRNAs (12):
- hsa-miR-29c-3p
- hsa-miR-29a-3p
- hsa-miR-24-3p
- hsa-miR-29b-3p
- hsa-miR-361-3p
- hsa-miR-153-3p
- hsa-miR-186-5p
- hsa-miR-298
- hsa-miR-455-3p
- hsa-miR-455-5p
- hsa-miR-15b-5p
- hsa-miR-339-5p
